Organism: Danio rerio
Source: Gene Ontology annotations
Aspect: biological process
Evidence codes: IBA biological aspect of ancestor; IEA electronic annotation

Genes annotated directly (3):
- elfn1a (extracellular leucine rich repeat and fibronectin type III domain containing 1a): involved in, IEA
- elfn1b (extracellular leucine rich repeat and fibronectin type III domain containing 1b): involved in, IEA
- elfn2a (extracellular leucine rich repeat and fibronectin type III domain containing 2a): involved in, IEA

Genes annotated directly: involved in, IBA (9):
- lrrc4.1 (leucine rich repeat containing 4.1)
- lrrc4.2 (leucine rich repeat containing 4.2)
- lrrc4ba (leucine rich repeat containing 4Ba)
- lrrc4bb (leucine rich repeat containing 4Bb)
- lrrc4cb (leucine rich repeat containing 4C, genome duplicate b)
- ptprfb (protein tyrosine phosphatase receptor type Fb)
- tenm1 (teneurin transmembrane protein 1)
- tenm3 (teneurin transmembrane protein 3)
- tenm4 (teneurin transmembrane protein 4)

GO term: synaptic membrane adhesion
The attachment of presynaptic membrane to postsynaptic membrane via adhesion molecules that are at least partially embedded in the plasma membrane.
Identifier: GO:0099560
Synonyms: synapse adhesion between pre- and post-synapse
Parent terms: is a cell-cell adhesion; part of synapse organization
